Organism: Arabidopsis thaliana
Source: Plant Cistrome DAP-seq (O'Malley et al. 2016) (part 3 of 3)
Assay: DAP-seq on native, methylated leaf genomic DNA
Peaks: 19546
Target rule: peak summit from 1,000 bp upstream to 200 bp downstream of the gene start

Genes with a peak near their start, continued:
AT5G40800, AT5G40830, AT5G40860, AT5G40880, AT5G40980, AT5G41030, AT5G41130, AT5G41180, AT5G41265, AT5G41350, AT5G41450, AT5G41460, AT5G41470, AT5G41500, AT5G41590, AT5G41620, AT5G41685, AT5G41850, AT5G41860, AT5G41908, AT5G41920, AT5G42060, AT5G42070, AT5G42110, AT5G42120,
AT5G42200, AT5G42210, AT5G42320, AT5G42420, AT5G42440, AT5G42470, AT5G42560, AT5G42570, AT5G42635, AT5G42765, AT5G42770, AT5G42825, AT5G42850, AT5G42860, AT5G42895, AT5G42957, AT5G42960, AT5G43020, AT5G43120, AT5G43190, AT5G43245, AT5G43403, AT5G43410, AT5G43420, AT5G43520,
AT5G43680, AT5G43950, AT5G43960, AT5G44230, AT5G44320, AT5G44330, AT5G44360, AT5G44450, AT5G44490, AT5G44530, AT5G44540, AT5G44585, AT5G44760, AT5G44820, AT5G45280, AT5G45360, AT5G45410, AT5G45590, AT5G45690, AT5G45700, AT5G45730, AT5G45775, AT5G45910, AT5G45920, AT5G45950,
AT5G46030, AT5G46080, AT5G46170, AT5G46600, AT5G46630, AT5G46730, AT5G46874, AT5G47030, AT5G47090, AT5G47290, AT5G47300, AT5G47330, AT5G47340, AT5G47360, AT5G47380, AT5G47430, AT5G47435, AT5G47440, AT5G47480, AT5G47550, AT5G47570, AT5G47590, AT5G47660, AT5G47690, AT5G47830,
AT5G47860, AT5G48020, AT5G48040, AT5G48050, AT5G48240, AT5G48340, AT5G48360, AT5G48440, AT5G48550, AT5G48590, AT5G48655, AT5G48710, AT5G48730, AT5G48760, AT5G48790, AT5G49040, AT5G49050, AT5G49060, AT5G49110, AT5G49138, AT5G49200, AT5G49210, AT5G49215, AT5G49280, AT5G49320,
AT5G49370, AT5G49448, AT5G49525, AT5G49530, AT5G49555, AT5G49560, AT5G49665, AT5G49800, AT5G49840, AT5G49850, AT5G49900, AT5G49920, AT5G50020, AT5G50040, AT5G50090, AT5G50100, AT5G50360, AT5G50500, AT5G50740, AT5G50830, AT5G50860, AT5G50880, AT5G50890, AT5G51110, AT5G51130,
AT5G51250, AT5G51260, AT5G51360, AT5G51420, AT5G51440, AT5G51490, AT5G51570, AT5G51730, AT5G51770, AT5G51830, AT5G51840, AT5G51900, AT5G51950, AT5G51960, AT5G52020, AT5G52070, AT5G52130, AT5G52355, AT5G52380, AT5G52410, AT5G52420, AT5G52540, AT5G52550, AT5G52552, AT5G52580,
AT5G52840, AT5G52970, AT5G52980, AT5G53050, AT5G53070, AT5G53080, AT5G53110, AT5G53260, AT5G53270, AT5G53420, AT5G53500, AT5G53588, AT5G53590, AT5G53710, AT5G53720, AT5G53800, AT5G53850, AT5G54067, AT5G54100, AT5G54145, AT5G54165, AT5G54170, AT5G54210, AT5G54300, AT5G54370,
AT5G54520, AT5G54531, AT5G54540, AT5G54720, AT5G54850, AT5G54855, AT5G54970, AT5G55060, AT5G55110, AT5G55220, AT5G55350, AT5G55360, AT5G55370, AT5G55380, AT5G55400, AT5G55410, AT5G55505, AT5G55508, AT5G55580, AT5G55640, AT5G55670, AT5G55680, AT5G55780, AT5G55840, AT5G55855,
AT5G55893, AT5G56040, AT5G56050, AT5G56140, AT5G56260, AT5G56590, AT5G56670, AT5G56730, AT5G56880, AT5G56940, AT5G57035, AT5G57100, AT5G57200, AT5G57300, AT5G57310, AT5G57370, AT5G57460, AT5G57510, AT5G57570, AT5G57760, AT5G57890, AT5G57960, AT5G57970, AT5G58000, AT5G58005,
AT5G58020, AT5G58030, AT5G58100, AT5G58210, AT5G58450, AT5G58480, AT5G58490, AT5G58530, AT5G58660, AT5G58740, AT5G58750, AT5G58790, AT5G58800, AT5G59020, AT5G59080, AT5G59105, AT5G59130, AT5G59140, AT5G59240, AT5G59305, AT5G59385, AT5G59480, AT5G59540, AT5G59616, AT5G59660,
AT5G59662, AT5G59670, AT5G59732, AT5G59740, AT5G59770, AT5G59840, AT5G59945, AT5G59950, AT5G59970, AT5G60060, AT5G60160, AT5G60170, AT5G60250, AT5G60460, AT5G60548, AT5G60680, AT5G60820, AT5G60840, AT5G60990, AT5G61140, AT5G61170, AT5G61240, AT5G61290, AT5G61330, AT5G61400,
AT5G61412, AT5G61490, AT5G61495, AT5G61510, AT5G61530, AT5G61620, AT5G61670, AT5G61710, AT5G61800, AT5G61865, AT5G61890, AT5G61940, AT5G62060, AT5G62065, AT5G62080, AT5G62130, AT5G62200, AT5G62290, AT5G62330, AT5G62340, AT5G62350, AT5G62370, AT5G62400, AT5G62510, AT5G62580,
AT5G62620, AT5G62650, AT5G62660, AT5G62780, AT5G62840, AT5G62860, AT5G62900, AT5G62930, AT5G62950, AT5G63000, AT5G63010, AT5G63100, AT5G63130, AT5G63170, AT5G63195, AT5G63200, AT5G63350, AT5G63370, AT5G63410, AT5G63440, AT5G63480, AT5G63690, AT5G63700, AT5G63820, AT5G63830,
AT5G63900, AT5G63940, AT5G64090, AT5G64160, AT5G64170, AT5G64230, AT5G64250, AT5G64270, AT5G64320, AT5G64430, AT5G64480, AT5G64572, AT5G64640, AT5G64710, AT5G64780, AT5G64790, AT5G65100, AT5G65130, AT5G65170, AT5G65205, AT5G65207, AT5G65300, AT5G65340, AT5G65380, AT5G65440,
AT5G65445, AT5G65480, AT5G65560, AT5G65570, AT5G65590, AT5G65615, AT5G65620, AT5G65650, AT5G65660, AT5G65840, AT5G65850, AT5G65860, AT5G65880, AT5G66053, AT5G66060, AT5G66150, AT5G66240, AT5G66310, AT5G66420, AT5G66470, AT5G66500, AT5G66540, AT5G66631, AT5G66755, AT5G66810,
AT5G66840, AT5G66910, AT5G66960, AT5G66970, AT5G66980, AT5G67010, AT5G67020, AT5G67090, AT5G67140, AT5G67170, AT5G67200, AT5G67220, AT5G67411, AT5G67430, AT5G67455, AT5G67510, AT5G67630, ATA20, ATAF1, ATB BETA, ATB' GAMMA, ATCHR12, ATCHX8, ATCSA-1, ATECP31,
ATERDJ3A, ATFP8, ATG18C, ATG8C, ATG8E, ATG8F, ATGRIP, ATGSTF13, ATH9, ATHXK4, ATI1, AtIPCS3, ATK1, ATK2, ATK3, AtkdsA1, ATL43, ATM, ATMAK3, ATMAP4K ALPHA1, ATMAP65-6, ATMPK8, ATMRK1, ATN1, ATP-PRT2,
ATP3, ATPC2, ATPD, ATPMEPCRC, ATPXG2, ATR2, ATRER1C1, AtRZ-1b, AtRZ-1c, ATS, ATS1, AtS40-3, ATS9, ATSBT5.2, ATSK12, ATSMC2, ATSPO11-1, ATSTE14B, ATSTE24, ATSUV3, ATTPPA, AtVEX1, ATVPS33, ATX1, ATXR2,
ATXR6, ATZW10, AUF1, AUF2, AUG2, AUG4, AUG7, AUL1, AVA-P2, AVP1, AXS1, AXS2, B120, B160, B73, BAC2, BAG2, BAG5, BAG6, BAM1, BAM6, BAM7, BAN, BAP2, BARD1,
BAS, BBM, BBX14, BBX16, BBX21, BBX8, BCA5, BCAT4, BEH3, BETA-OHASE 1, BETA-OHASE 2, BETA-UP, BGAL14, BGAL3, BGLU1, BGLU10, BGLU15, BGLU17, BGLU25, BGLU3, BGLU43, BGLU47, BGLU7, BGLU8, BGLU9,
bHLH093, BHLH100, bHLH11, bHLH38, bHLH39, BHLH92, BIG, BIN2, BIN4, BIO1, BIOF, BLH1, BLH4, BLOS1, BNS, BON2, BOR5, BPA1, BPC3, BPC6, BPM1, BPM2, BPM4, BPS2, BRU6,
BRXL1, BSK1, BSK10, BSK11, BSK3, BSK7, BSK9, BT2, BT3, BTI3, BTR1L, BUB3.2, BUBR1, BXL1, bZIP1, bZIP16, BZIP25, bZIP44, bZIP5, BZIP60, bZIP70, BZO1, BZO2H1, BZO2H3, C4H,
CAC1, CAC3, CAD9, CAK1AT, CAK4, CAM3, CAM4, CAM5, CAND1, CARAB-AK-LYS, CASP1, CAT2, CAT4, CAT5, CAT6, CAX1, CAX11, CAX2, CB5-D, CBL1, CBL10, CBL2, CBL3, CBR, CBSX4,
CCD7, CcdA, CCMH, CCoAOMT1, CCP2, CCR1, CCR3, CCR4, CCS52A2, CCT1, CDC2, cdc2cAt, CDC48B, CDC48C, CDC6, CDI, CDKB1;2, CDKD1;1, CDPK1, CDPK6, CDR1, CDSP32, CDT1, CEL5, CEN2,
CER1, CER7, CER9, CESA1, CESA2, CESA5, CEV1, CFM2, CGL1, CHC1, ChiC, ChlAKR, CHR1, CHR5, CHR8, CHX20, CHX21, CHX25, CI51, CIB1, CID13, CIL, CINV1, CIP7, CIP8,
CIPK13, CIPK18, CIPK2, CIPK4, CIPK5, CIPK7, CK1, CKA3, CKB1, CKL13, ckl4, CKS, CKX3, CKX4, CKX7, CLASP, CLC-D, CLC-E, CLE10, CLE13, CLE14, CLE16, CLE41, CLE42, CLE43,
CLH1, CLH2, CLPC1, CLPP3, CLPP6, CLPS3, CLT3, CLUB, CM2, CMPG1, CMPG2, CNGC10, CNGC14, CNGC15, CNGC16, CNGC18, CNGC6, CNGC8, CNI1, CNX2, COB, COBL11, COL4, COL5, COP9,
COPT3, COPT4, COQ3, COR15A, COR27, COR314-TM2, COR413-PM1, COR413IM1, COR47, COS1, COV1, COX17, CP12-1, CP29, CP31B, CPA, CPB, CPD, CPFTSY, cpHsc70-1, cpHsc70-2, CPK15, CPK16, CPK4, CPL3,
Cpn60alpha2, Cpn60beta2, CPNIFS, CPR1, CPSF30, cPT4, CPUORF47, CRD1, CRF2, CRF3, CRF4, CRF7, CRF8, CRK18, CRK24, CRK26, CRK31, CRK32, CRK34, CRK42, CRL, CRR21, CRR28, CRR3, CRSH,
CRT1, CRT1b, CRY2, CS26, CSD2, CSI1, CSLB01, CSLD1, CSLE1, CSN5B, CSR1, CSTF77, CSY3, CTF18, CUE1, CUL3B, cwINV4, CXE12, CXE13, CXE17, CXE20, CXIP1, CXIP4, CYCB2;4, CYCD7;1,
CYCP1;1, cycp3;1, CYCT1;2, CYP705A23, CYP705A8, CYP706A1, CYP706A6, CYP707A4, CYP709B2, CYP71, CYP711A1, CYP714A2, CYP715A1, CYP716A2, CYP718, CYP71A19, CYP71A25, CYP71A27, CYP71B10, CYP71B22, CYP71B31, CYP71B37, CYP71B8, CYP71B9, CYP72A7,
CYP76C2, CYP76C3, CYP76G1, CYP77A4, CYP77B1, CYP79C1, CYP79F2, CYP81D4, CYP81D5, CYP81F2, CYP83A1, CYP86A8, CYP93D1, CYP94D1, CYP96A3, CYP96A4, CYP96A5, CYP96A9, CYP97A3, CYP98A9, CYSA, CYSB, CYTC-1, CYTC-2, CYTC6A,
D2HGDH, DABB1, DAC, DAN1, DAU2, DBP1, DBR1, DCL2, DCP2, DCP5, DDB1A, DDB2, DDL, DEAR2, DEAR3, DEG12, DEG13, DEG14, DEG3, DEG6, DELTA-TIP, DEP, DER2.1, DES1, DFO,
DGK1, DGK7, DGL, DGR2, DGS1, DHAR1, DHAR2, DHAR3, DHS1, DHS2, DI21, DIC3, DIM1A, DIM1B, DIP2, DIT2.1, DL1B, DL1C, DL1D, DL1E, DL3, DMP1, DMR6, DOF4.7, DOF6,
DPA4, DPBF2, DPMS1, DPMS2, DRB4, DRH1, DRIP1, DRP5A, DRT102, DRT112, DSPTP1, DUF2, E12A11, E13L3, EB1C, EBP, EBS3, EC1.3, EC1.4, ECHIA, ECP63, ECR1, ECS1, ECT2, ECT6,
ECT9, EDA3, EDA30, EDA4, EDA9, EDL3, EDM2, EDS1, EER5, EGY2, EHB1, EIF2, EIF2 ALPHA, EIF3C, EIF4A-III, eIFiso4G1, eIFiso4G2, EIP9, EIR1, ELC, ELF4-L1, ELF4-L2, ELF6, ELF7, ELI3-2,
ELIP1, ELO3, EMB1006, emb1067, emb1129, emb1379, emb1473, emb1644, EMB1674, EMB1687, emb1692, EMB175, EMB1789, emb1796, EMB1873, EMB1895, EMB1968, EMB2219, EMB2247, EMB2261, emb2411, EMB2421, emb2444, EMB2730, emb2734,
emb2735, emb2737, emb2742, EMB2757, EMB2765, EMB2769, EMB2770, EMB2771, EMB2788, EMB2795, EMB3011, EMB3129, EMB3135, EMB3143, EMB93, EME1A, EME1B, EML3, EMP1, ENGase85B, ENO1, ENODL1, ENODL14, ENODL16, ENODL17,
ENODL18, ENODL19, ENODL22, ENODL6, ENODL7, ENODL8, ENODL9, EPC1, EPS1, ER, ERCC1, ERD1, ERD10, ERD14, ERD15, ERD2, ERD3, ERD7, ERD9, ERF-1, ERF11, ERF110, ERF12, ERF38, ERF53,
ERF71, ERF9, ERG28, ERL1, ERL2, ESE2, ESP3, ETC1, ETFBETA, ETP1, EULS3, EXL2, EXL3, EXL4, EXLA1, EXLA2, EXLA3, EXO70B2, EXO70D1, EXO70H3, EXO70H4, EXO70H8, EXO84B, EXP3, EXPA11,
EXPA12, EXPA13, EXPA14, EXPA16, EXPA21, EXPA7, EXPA9, EXPB1, EXPB3, EXT4, EYE, F2KP, FACE2, FAD6, FAD7, FADA, FAF1, FAF2, FAH1, FAH2, FAP1, FAP3, FAR5, FAR8, FAS2,
FATB, FBA8, FBH1, FBH2, FBH4, FBP7, FBS1, FBS3, FBW2, FC2, FCLY, FD1, FDM1, FDM3, FEI1, FEI2, Fes1C, FH19, Fh5, FH8, FHIT, FHY1, FIO1, FIP1, FIP2,
FIS1B, FKBP12, FKBP15-2, FLA12, FLA13, FLA15, FLA16, FLA17, FLA18, FLA8, FLC, FLS3, FLU, FMO GS-OX4, FOLT1, FP6, FPF1, FRI, FRL1, FRL2, FRS2, FRS4, FRS5, FRS6, FRS8,
FRS9, FT, FT1, FTRA1, FTSH11, FtsHi1, FU, FUC95A, FUS5, FUS9, FUT8, FZF, FZL, FZR3, G3Pp4, G6PD5, GA20OX3, GA2OX2, GA3OX4, GAD2, GAE6, GAF1, GalAK, GALS1, GAMMA CA1,
GAMMA CAL2, GAMMA-H2AX, GAMMA-TIP, GAMMA-VPE, GAPB, GAPC1, GASA3, GATA11, GATA12, GATA16, GATA2, GATA3, GATA6, GATA7, GATL2, GATL3, GATL5, GAUT1, GAUT10, GAUT11, GAUT13, GAUT14, GAUT15, GAUT3, GAUT6,
GAUT9, GB2, GBF2, GBF3, GC1, GC2, GCH, GCL1, GCL2, GCN2, GDAP1, GDCH, GDI, GDI1, GDPD4, GDPD5, GDU6, GEK1, GEX1, GFA2, GG1, GGP3, GGPS6, GH3.1, GH3.3,
GH3.4, GH9A1, GH9B1, GH9B12, GH9B18, GH9B5, GH9B8, GH9C1, GIF3, GIK, GILP, GIP1, GIP2, GIS, GK-1, GLC, GLCAK, GlcNAc1pUT1, GlcNAc1pUT2, GLDH, GLIP6, GLP10, GLR2.1, GLT1, GLX1,
GLX2-1, GLX2-4, GLY2, GLYI7, GMD1, GMII, GolS1, GolS10, GolS2, GolS3, GolS6, GONST2, GOS12, GPAT6, GPP1, GR-RBP6, GR1, GRF2, GRF7, GRF8, GRIK2, GRP20, GRX4, GRX480, GS1,
GSA1, GSA2, GSL04, GSL1, GSL12, GSL8, GSTF10, GSTF11, GSTF6, GSTT2, GSTT3, GSTU1, GSTU20, GSTU21, GSTU23, GSTU4, GSTU5, GSTU6, GSTZ1, GT18, GT2, GTB1, GTE7, GTE8, GulLO1,
GulLO3, GUS2, GUT2, GYRB1, HA7, HAC5, HAG1, HAI3, HAL3A, HAM2, HAOX2, HAP6, HAT14, HB-12, HB-3, HB16, HB26, HB51, HBP1, HBP5, HBT, HCA2, HCC2, HCD1, HCF107,
HCF152, HD1, HDA7, HDA9, HDG11, HDG12, HDH, HDT4, HEB1, hemb2, HEMC, HEMD, HFR1, HGO, HGPT, HHP3, HIPP20, HIS1-3, HIT3, HK3, HKL1, HKL3, HL, HMA2, HMA3,
HMA5, HMGA, HMT-1, HMT3, HO4, HOL2, Hop2, HOS3-1, HP6, HPL1, HPR3, HSF1, HSFA1E, HSFA3, HSFA7A, HSFA9, HSFB2A, HSFB4, HSK, HSL1, HSP1, HSP70, Hsp70b, HSP81-2, HSP93-III,
HTA12, HTB2, HVA22A, HVA22C, HVA22D, HVA22E, HVA22H, HVA22K, HWI1, HXK2, HYH, HYR1, IAA11, IAA19, IAA20, IAA5, IAA6, IAA7, ICK1, ICK5, ICR1, ICU2, IDD1, IDD11, IDD5,
IGPD, ILL5, ILP1, IM, IMD1, IMD2, IMD3, IMPA-1, IMPA-2, IMPA-7, IMPA-8, IMPL1, IMS1, INDH, INH3, IP5PII, iPGAM2, IPT2, IPT3, IPT6, IQD11, IQD16, iqd2, IQD20, IQD23,
IQD25, IQD3, IRE, IRT2, IRX14-L, IRX15-L, ISPD, ISPF, ITPK1, J20, JAZ3, JAZ6, JMJ14, KAT3, KCS14, KCS4, KCS7, KDTA, KEA1, KEA2, KEA4, KIN1, KIN2, KIWI, KLCR1,
KLCR3, KMS2, KNAT3, KNAT5, KOM, KRP2, KT1, KT2/3, KT5, KUF1, LAC16, LACS1, LACS6, LACS9, LAG13, LARP6a, LARP6c, LAS, LAS1, LBA1, LBD11, LBD16, LBD22, LBD4, LBD40,
LBD9, LCAT3, LCBK2, LCD, LCL1, LCR31, LCR35, LCR58, LCR69, LCR72, LCR75, LCR76, LCV1, LCV3, LDL1, LEA, LEA14, LEA18, LEA4-5, LEA7, LEC2, LEJ1, LEW3, LFR, LFY,
LGT9, LHCA1, Lhca6, LHCB2.2, LHCB2.3, LHCB4.1, LHCB4.2, LHCB6, LIG6, LINC2, LIP1, LIP2, LKP2, LNO1, LOG1, LOG9, LOH1, LOI1, LON1, LOX1, LOX5, LPA2, LPA3, LPA66, LPP2,
LPP3, LPPbeta, LRL3, LRR XI-23, LRS1, LRX3, LSF1, LSH2, LSH4, LSH9, LSP1, LST8-1, LSU1, LSU2, LSU3, LSU4, LTI30, LTI78, LTO1, LTP12, LTP2, LTPG2, LUL2, LUP1, LYK4,
LYM3, MAC5A, MAF1, MAF4, MAGO, MAK10, MAMI, MAML-4, MAN5, MAN7, MAP2A, MAPKKK13, MAPKKK14, MAPKKK15, MAPKKK18, MAPKKK7, MAPR2, MAPR4, MAT3, MBAC1, MBD4, MBD7, MBD8, MBD9, MBF1A,
MC1, MC4, MCCA, MCM2, MCM4, MCM9, MCT2, MDAR6, MEB1, MED10A, MED22B, MED32, MED9, MEE15, MEE22, MEE23, MEE25, MEE26, MEE27, MEE31, MEE34, MEE4, MEE40, MEE44, MEE48,
MEE50, MEE60, MEF20, MEF21, MEF8, MEF9, MEI1, MEK1, MES10, MES12, MES16, MES3, MES5, MES6, MES9, Mfl1, MFP1, MGD1, MGP, MGP1, MGP4, MGT2, MGT4, MGT7, MGT9,
MHX, MIF3, MIND, MIR156d, MIR156g, MIR156h, MIR157c, MIR158b, MIR159a, MIR162a, MIR163, MIR166d, MIR166e, MIR168b, MIR169f, MIR169k, MIR169l, MIR169m, MIR169n, MIR172b, MIR390a, MIR394a, MIR398a, MIR420, MIR777,
MIR824, MIR834, MIR848, MIR864, MIR866, MIRO2, MIZ1, MK, MKK10, MKK5, MKK6, MKK7, ML4, MLO13, MLO3, MLO4, MLO5, MLO9, MLP328, MMD1, MMH-1, MOL1, MORF1, MORF3, MORF6,
MOS2, MOS4, MOS6, MOS7, MOT2, MPK10, MPK17, MPK19, MPK20, MPK3, MPK4, MPK6, MPL1, MPS1, MRB1, MRH2, MRLK, MRPL11, MS3, MS5, MSD1, MSH1, MSI2, MSL3, MSL6,
MSR1, MSR2, MSRB4, MSS1, MST1, MT2A, MTHFR1, MTHFR2, mtHsc70-1, mtLPD2, MTM1, MTM2, MTO1, MTO2, MTO3, MTP11, MUB4, MUB5, MUM4, MUR1, MUR3, MVD1, MYB1, MYB102, MYB11,
MYB112, MYB12, MYB120, MYB16, MYB23, MYB25, MYB3R-3, MYB3R-5, MYB42, MYB5, MYB56, MYB64, MYB65, MYB76, MYB77, MYB80, MYB85, MYB87, MYB97, MYBC1, MYC2, MYC3, MYC4, NAC004, NAC023,
NAC027, NAC045, NAC048, NAC050, NAC058, NAC067, NAC069, NAC075, NAC086, NAC089, NAC097, NAC105, NAC13, NAC2, NACA2, NACA3, NAGK, NAGS1, NAKR1, NAKR2, NAKR3, NAP57, NAP7, NAR1, NATA1,
NBP35, NCED2, NCED4, NCED5, NCRK, NDA2, NDB2, NDF5, NDL1, NDL2, NDL3, NDP1, NDPK2, NEK1, NEK3, NEK6, Nek7, NET1D, NET4A, NF-YA10, NF-YB11, NF-YB12, NF-YB2, NF-YB3, NF-YC1,
NF-YC4, NF-YC6, NF-YC7, NFD2, NFD6, NFS1, NFU1, NFU4, NFU5, NFXL2, NG1, NHD1, NHL1, NHL25, NHL3, NHX5, NIA1, NIC3, NIG, NIMIN-2, NIR1, NKS1, NLA, NMD3, NOA1,
NodGS, NOL, NOV, NOXY2, NOXY38, NP1, NP2, NP3, NPSN13, NPX1, NRAMP2, NRAMP3, NRP1, NRPA1, NRPB3, NRPB7, NRPB9B, NRPE3B, NRPE7, NRS/ER, NRT1.7, NRT2.2, NS1, NTF2B, NTMC2T5.1,
NTMC2T5.2, NTRA, NTRB, NTT, NUC-L2, NUDT17, NUDT2, NUDT5, NUDT6, NUDT7, NUDT8, NUDX1, NUDX19, NUDX25, NUDX26, NUDX27, NUP1, OASC, OEP16-1, OEP6, OEP7, OFP12, OFP13, OFP4, OFP6,
OFP7, OFP8, OGG1, OHP2, OLEO2, OLEO4, OMR1, OMT1, OPR1, OPR2, OPR3, OPS, OPT4, OPT8, ORC1B, ORP1A, ORP1C, OSM34, OTLD1, OTP43, OTP80, OVA2, OVA5, OVA9, OXA1,
OZF2, OZS1, P58IPK, P5CS2, PA200, PAB6, PAB7, PABN1, PAD2, PAD3, PAG1, PAI1, PAI2, PANC, PAO3, PAO5, PAP14, PAP15, PAP16, PAP21, PAP23, PAP25, PAP8, PAP9, PAPS3,
PAR1, PARC6, PAT2, PBC1, PBC2, PBD1, PBD2, PCL1, PCN, PDC2, PDC3, PDCB1, PDCB4, PDE247, PDE320, PDE329, PDE331, PDE338, PDE340, PDF1.2, PDF1.5, PDF1A, PDF1B, PDF2.5, PDIL1-5,
PDIL1-6, PDIL5-1, PDS1, PDV1, PDV2, PELPK1, PELPK2, PEP7, PEPKR2, PER64, PERK1, PERK10, PERK11, PERK14, PERK15, PERK6, PERK7, PETE1, PEX1, PEX11D, PEX11E, PEX12, PEX13, PEX3, PEX5,
PFC1, PFD5, PFI, PFK2, PFK5, PGGT-I, PGIP1, PGL2, PGL34, PGM, PGP1, PGPS2, PGR3, PGR5, PGSIP2, PH1, PHB3, PHB4, PHOS32, PHOT2, Phox1, Phox4, PHR1, PHR2, PHS1,
PHT1;7, PHT1;8, PHT3;1, PHT4;3, PI-4KBETA2, PI4K GAMMA 1, PIA1, PIF3, PIL6, PIN1, PIN3, PIN4, PIN5, PIP1;4, PIP1A, PIP2;5, PIP2A, PIP2B, PIP2E, PIP5K5, PIPK10, PIPK11, PIRL1, PIRL3, PIRL8,
PIRL9, PIS2, PK1, PKp3, PLA-I{beta]2, PLA2-ALPHA, PLA2-BETA, PLAT2, PLC1, PLDALPHA1, PLDEPSILON, PLIM2b, PLL1, PLL3, PLP3a, PLP3b, PLP8, PLS, PLSP1, PMAT1, PMAT2, PME2, PME3, PME38, PME44,
PMEPCRF, PMH1, PMM, PMP, PMT6, PMZ, PNC1, PnsB1, PnsB2, PnsL2, POLA3, POLD4, POM1, POP1, POP4, POR C, PORB, PP2-A1, PP2-A13, PP2-A15, PP2-B1, PP2-B11, PP2-B15, PP2-B6, PP2A-1,
PP2C5, PP2CA, PP2CG1, PP7, PPa4, PPa5, PPC1, PPC4, PPK1, PPT1, PPT2, PQL3, PR4, PRA1.B1, PRA1.B2, PRA1.B3, PRA1.B4, PRA1.B6, PRA1.E, PRA1.F4, PRA1.G1, PRA1.G2, PRA7, PRA8, PREP1,
PREP2, PRF1, PRF3, PRF5, PRHA, PRK5, PRMT11, PRORP2, ProT3, PRP1, PRP2, PRP3, PRP39, PRP39-2, PRP4, PRP40C, PRR5, PRR7, PRS3, PRX52, PS1, PSAD-1, PSAD-2, PSAE-2, PSAH-1,
PSAO, PSAT, PSAT1, PSB27, PSB29, PSBO1, PSBQA, PSBW, PSK1, PSK2, PSRP4, PTAC13, PTAC18, PTAC3, PTAC5, PTAC6, PTP1, PTR1, PTR4, PTR6, PUB17, PUB18, PUB19, PUB22, PUB23,
PUB24, PUB26, PUB39, PUB43, PUB45, PUB49, PUB8, PUB9, PUM10, PUM13, PUM23, PUMP1, PUP10, PUP14, PUP16, PUT5, PUX1, PUX3, PWD, PWP2, PYD1, PYD4, PYL11, PYL12, PYL13,
PYL5, PYL7, PYM, PYR4, PYRB, PyrD, QS, QUA1, QUA3, QWRF9, RAB18, RAB1C, RAB7B, RAB8, RABA1b, RABA1f, RABA1g, RABA2b, RABA2D, RABA3, RABA5E, RABG3c, RABH1d, RACK1B_AT, RACK1C_AT,
RAD23A, RAD23B, RAD23C, RAD4, RAD51C, RAD52-2, RAD54, RAD9, RAE1, RALF23, RALFL11, RALFL18, RALFL21, RALFL24, RALFL25, RALFL31, RALFL33, RANGAP1, RAP2.1, RAP2.10, RAP2.11, RAP2.12, RAP2.6, RAP2.9, RAPTOR1,
RARE1, RAS1, RAV1, RAV2, RBL1, RBL10, RBL3, RBP45A, RBP45B, RBR1, RCAR1, RCD1, RCI3, RD20, RDM1, RDUF2, RECQ4A, RECQL2, REP, REV3, RFC3, RFI2, RFNR1, RFNR2, RGF6,
RGF9, RGL1, RGP2, RH1, RHA1, RHA3A, RHA3B, RHC2A, RHD1, RHD3, RHD4, RHL41, RHM1, RHON1, RHS12, RIBA2, RIBA3, RIC2, RIC3, RID3, RIE1, RIP4, RKF3, RKP, RL2,
RLK, RLK902, RLP16, RLP26, RLP27, RLP32, RLP38, RLP55, RMA3, RMF, RMR1, RNR2A, ROC3, ROC4, ROC5, ROD1, ROF1, ROL5, ROPGEF11, ROPGEF3, ROS3, ROXY2, RPA, RPA2, RPA70C,
RPAC43, RPE, RPF3, RPL12-A, RPL18, RPL23AA, RPL3B, RPL3P, RPL4, RPL5B, RPN8A, RPSAb, RPT2b, RPT3, RR10, RR14, RRP4, RRS1, RS2Z32, RS31a, RSH2, RSH4, RSR4, RSW10, RSW3,
RSZ22, RTFL1, RTFL19, RTFL4, RTFL5, RTFL9, RTL2, RTNLB13, RUB3, RUG3, RUP2, RUS1, RUS2, RWA2, S1P, SAF1, SAG21, SAMBA, SAP, SAP10, SAP7, SAR3, SARA1A, SAUR26, SAUR27,
SAUR28, SAUR29, SBH2, SBI1, SBP1, SBP2, SBP3, SBPASE, SBT3.5, SCAMP2, SCAMP5, SCAR2, SCI1, SCL21, SCL28, SCL30A, SCL8, SCO2, SCO3, SCP2, scpl21, scpl39, scpl50, SCRL23, SD1-29,
SD3, SDE5, SDG11, SDG20, SDG35, SDG38, SDH1-1, SDH1-2, SDH2-2, SDH4, SDH7, SDH8, SDHAF2, SDR3, SDR5, SE, SEC15A, SEC15B, SECE1, SEF, SELT, SEN1, SEN2, SEP2, SERAT1;1,
SERPIN1, SETH5, SEX4, SFH3, SFR2, SGR9, SGT, SGT1B, SHH2, SHM4, SHN2, SHV2, SHW1, SHY2, SIB1, SIEL, SIGF, SIK1, SIP1, SIP1A, SIP2, SIP4, SIR, SIRB, SIS,
SK12, SK13, SK20, SK21, SK5, SK6, SKIP6, SKOR, sks13, sks14, sks15, sks17, sks3, sks4, sks5, SKS6, SKU5, SLAH1, SLD1, SLK1, SLK2, SLOMO, SLP1, SLP2, SLT1,
SLY1, SMC2, SMC3, SMC5, SMP1, SMT1, SNF7.1, SNL4, SNOR37-2, SNRK2.1, SNRK2.3, SNRK2.4, SNRK2.5, SOB3, SOL1, SOS1, SOS2, SOS3, SOS5, SOX, SP1L2, SP1L5, SPA2, SPDS3, SPHK1,
SPHK2, SPL1, SPL12, SPL2, SPPL3, SPPL5, SPR1, SPS2F, SQE2, SQE6, SQP1, SQS1, SR30, SR34b, SRF4, SRF5, SRF6, SRF8, SRO1, SRO2, SRO3, SRO5, SRPK4, SRS2, SRS7,
SS1, SS3, SSR16, ST2A, STE1, STIPL1, STL2P, STN7, STN8, STOP1, STP1, STP6, STP9, STR16, STRS2, STT3A, STV1, STY1, STY8, SUC9, SULA, SULTR1;3, SULTR3;1, SULTR4;2, SUMO2,
SUMO3, SUN1, SUN2, SUS2, SUS6, SUT2, SUT4, SUVH3, SUVR4, SVB, SVL4, SVR1, SWAP70, SWEET9, SWI3C, SWP, SYN1, SYNC3, SYP111, SYP125, SYP21, SYP23, SYP31, SYP32, SYP42,
SYP61, TAF11, TAF11b, TAF12, TAF13, TAF15b, TAF2, TAFII21, TAP38, TAPX, TAS1B, TAT3, TBL13, TBL16, TBL18, TBL19, TBL2, TBL21, TBL23, TBL24, TBL25, TBL26, TBL32, TBL37, TBL41,
TBL42, TBL43, TCH4, TCP11, TCP17, TCP20, TCP8, TCP9, TDF1, TEM1, TERT, TET12, TET14, TET2, TET3, TET4, TEX1, TFIIB, TFIIIA, TGA1, TGA10, TH1, THH1, THIC, TIC,
TIC110, Tic20-I, Tic20-II, TIC55-II, TIF3B1, TIFY10B, TIFY7, TIL1, TIM13, TIM17-1, TIM23-1, TIM23-2, TIM44-1, TIM50, TIM9, TIP2, TIR1, TLP-3, TLP1, TLP2, TLP5, TLP8, TMM, TMN1, TMN7,
TMT2, TMT3, TOC1, TOC120, TOC159, TOC64-III, TOC64-V, TOM20-2, TOM22-I, TOM22-V, TOM3, TOM5, TOP1BETA, TOP3A, TOPP7, TOPP9, TOR, TOR1, TOZ, TPI, TPPC, TPPI, TPR15, TPR16, TPR2,
TPR3, TPR7, TPR8, TPS02, TPS10, TPS11, TRFL5, TRFL8, TRM10, TRM13, TRM15, TRM21, TRM25, TRM31, TRM5, TRN2, TROL, TRP1, TRS120, TRX z, TRX-M4, TRX3, TRX5, TRXF1, TRXF2,
TRZ1, TSC10B, TSD2, TSF, TSPO, TT5, TTG1, TTG2, TTL4, TTN1, TTN5, TUA3, TUA6, TUB1, TUB6, Tudor2, ty2, U2.2, U2AF35B, U6-26, U6-29, U60.2F, UBC1, UBC12, UBC13,
UBC37, UBL5, UBP12, UBP13, UBP14, UBP17, UBP2, UBP20, UBP25, UBP5, UBP6, UBP7, UBQ1, UCC3, UCH1, UCNL, UCP3, UDG4, UFO, UGD2, UGE2, UGT71B6, UGT71C3, UGT72B3, UGT72E1,
UGT76C2, UGT78D3, UGT85A4, UGT85A5, UGT85A7, UGT88A1, ULP1D, UMAMIT11, UMAMIT16-psi, UMAMIT2, UMAMIT26, UMAMIT40, UMAMIT43-psi, UMAMIT44, UMAMIT46, UMAMIT9, UNE18, UNE2, UNE9, UPL1, UPL2, UPL6, URO, USP, UTr7,
UVI4, VAB1, VAR3, VDAC2, VDAC4, VDAC5, VEP1, VFB1, VHA-A3, VHP2;2, VIK, VIP2, VIP4, VLN3, VPS20.1, VPS20.2, VPS35C, VPS46.1, VPS46.2, VSR5, VTE5, WAG1, WAG2, WAKL5, WAVH2,
WCRKC1, WDR55, WDR5b, WEE1, WES1, WIH1, WIH3, WIN1, WIP3, WNK4, WOX1, WOX10, WOX13, WOX5, WOX7, WPP1, WRKY10, WRKY15, WRKY22, WRKY24, WRKY25, WRKY26, WRKY35, WRKY38, WRKY47,
WRKY48, WRKY56, WRKY58, WRKY59, WRKY62, WRKY7, WRKY75, WRKY8, WTF1, WUS, WVD2, XBAT33, XCT, XIB, XIC, XID, XIF, XIJ, XLG2, XPB2, XRCC2, XRCC3, XT1, XT2, XTH12,
XTH13, XTH18, XTH20, XTH30, XTH6, XTH8, XTH9, XW6, XXT3, XXT4, XXT5, XYLT, Y14, YAO, YLS2, YLS8, YLS9, YSL5, YSL6, YUC3, YUC5, YUC7, YUC8, YY1, Z-ISO,
ZAT, ZAT6, ZCF61, ZEU1, ZFN2, ZFP2, ZFP8, ZIP2, ZPR1, ZR3, ZW9, ZWI, ZYP1a

Regulon: CEJ1 binding targets
Family: AP2EREBP
Product: cooperatively regulated by ethylene and jasmonate 1
GEO sample: GSM1925063
